# hyperlipoproteinemia type V

Organism: Homo sapiens
Source: GenCC gene-disease validity submissions

Genes (1):
- APOA5 (apolipoprotein A5): strong (semidominant, Ambry Genetics); strong (autosomal dominant, Genomics England PanelApp); strong (autosomal dominant, Labcorp Genetics (formerly Invitae)) PMID:11588264 PMID:15591215; strong (semidominant, PanelApp Australia) PMID:11588264 PMID:16200213; 1 more

Identifier: MONDO:0007762
